Organism: Schizosaccharomyces pombe
Source: Gene Ontology annotations
Aspect: cellular component
Evidence codes: IEA electronic annotation

Genes annotated directly (1):
- alg13 (N-acetylglucosaminyldiphosphodolichol N-acetylglucosaminyltransferase Alg13): located in, IEA

Further genes annotated to more specific terms (51):
- ubp11 (ubiquitin hydrolase Ubp11)
- sen34 (tRNA-splicing endonuclease catalytic subunit Sen34)
- get1 (GET complex subunit Get1)
- dml1 (GTPase dml1)
- mga2 (IPT/TIG ankyrin repeat-containing transcription regulator)
- cdc42 (Rho family GTPase Cdc42)
- gpa1 (G-protein alpha subunit)
- sen54 (tRNA-splicing endonuclease subunit Sen54)
- rhb1 (Rheb GTPase Rhb1)
- emr1 (ermes regulator Emr1)
- fis1 (protein Fis1)
- scp1 (Sre1 cleavage-activating protein Scap Scp1)
- vms1 (protein Vms1)
- rho4 (Rho family GTPase Rho4)
- npl4 (ubiquitin ligase complex subunit Npl4)
- alg14 (UDP-GlcNAc transferase associated protein Alg14)
- vps32 (ESCRT-III subunit protein Vps32)
- SPOM_SPBC8E4.03 (agmatinase 2)
- mmb1 (mitochondrial microtubule binder Mmb1)
- alg2 (mannosyltransferase complex subunit Alg2)
- hxk2 (hexokinase 2)
- cdc48 (AAA family ATPase CDC48)
- SPOM_SPAC11D3.09 (agmatinase)
- SPOM_SPBC11C11.06C (uncharacterized protein)
- slm1 (cytoskeletal signaling protein)
- rgs1 (G-protein-signaling regulator Rgs1)
- alg1 (mannosyltransferase complex subunit Alg1)
- cdc15 (F-BAR domain protein Cdc15)
- get2 (GET complex subunit Get2)
- mdv1 (CCR4-Not complex subunit Caf4/Mdv1)
- gpt2 (UDP-N-acetylglucosamine--dolichyl-phosphate N-acetylglucosaminephosphotransferase)
- gpa2 (heterotrimeric G protein alpha-2 subunit Gpa2)
- git5 (G protein beta subunit Git5)
- erg9 (squalene synthase Erg9)
- sen2 (tRNA-splicing endonuclease catalytic subunit Sen2)
- SPOM_SPAC12B10.01C (ubiquitin-protein ligase E3)
- pep7 (FYVE tethering component Pep7)
- num1 (dynein-anchoring factor Num1)
- pfk1 (6-phosphofructokinase)
- rho1 (Rho family GTPase Rho1)
- mod5 (Tea1-anchoring protein Mod5)
- ypf1 (aspartic endopeptidase Ypf1)
- rer2 (cis-prenyltransferase)
- nus1 (ditrans,polycis-decaprenylcistransferase)
- sre1 (transcription factor Sre1)
- alg11 (GDP-Man:Man3GlcNAc2-PP-Dol alpha-1,2-mannosyltransferase Alg11)
- xdj1 (DNAJ protein Xdj1)
- git11 (heterotrimeric G protein gamma subunit Git11)
- hxk1 (hexokinase 1)
- pgc1 (glycerophosphoryl diester phosphodiesterase)
- pth2 (aminoacyl-tRNA hydrolase)

GO term: cytoplasmic side of membrane
The leaflet of a membrane that faces the cytoplasm, including any protein embedded in, attached to, or peripherally associated with it.
Identifier: GO:0098562
Parent terms: is a side of membrane
Child terms with annotated genes: cytoplasmic side of plasma membrane (14); cytoplasmic side of endosome membrane (1); cytoplasmic side of mitochondrial outer membrane (21); cytoplasmic side of endoplasmic reticulum membrane (17)
